Organism: Homo sapiens
Source: Harmonizome
curated annotations of genes with biological processes

## deoxyribonucleotide metabolic process
The chemical reactions and pathways involving a deoxyribonucleotide, a compound consisting of deoxyribonucleoside (a base linked to a deoxyribose sugar) esterified with a phosphate group at either the 3' or 5'-hydroxyl group of the sugar. (Gene Ontology, GO_0009262)
Genes: DERA, RRM1, RRM2, RRM2B, SAMHD1

## cyclic nucleotide metabolic process
The chemical reactions and pathways involving a cyclic nucleotide, a nucleotide in which the phosphate group is in diester linkage to two positions on the sugar residue. (Gene Ontology, GO_0009187)
Genes: AMPD2

## glutamine catabolic process
The chemical reactions and pathways resulting in the breakdown of glutamine, 2-amino-4-carbamoylbutanoic acid. (Gene Ontology, GO_0006543)
Genes: ARHGAP11B, GLS, GLS2

## polyamine acetylation
The modification of polyamines by addition of acetyl groups. (Gene Ontology, GO_0032917)
Genes: SAT1, SLC38A2

## negative regulation of plasma lipoprotein oxidation
Any process that stops, prevents, or reduces the frequency, rate or extent of lipoprotein particle oxidation, occurring in the blood plasma. (Gene Ontology, GO_0034445)
Genes: APOA4, APOM, PON1

## establishment of meiotic sister chromatid cohesion
Genes: RAD21, SMC1A, SMC3, STAG3

## dCMP catabolic process
Genes: UPP2

## butyrate metabolic process
The chemical reactions and pathways involving any butyrate, the anions of butyric acid (butanoic acid), a saturated, unbranched aliphatic acid. (Gene Ontology, GO_0019605)
Genes: ACADS, ACOT4, ACSM1

## N-terminal protein palmitoylation
The covalent attachment of a palmitoyl group to the N-terminal amino acid residue of a protein. (Gene Ontology, GO_0006500)
Genes: HHAT

## gastrulation with mouth forming second
A gastrulation process in which the initial invagination becomes the anus and the mouth forms second. (Gene Ontology, GO_0001702)
Genes: CRB2, LHX1, LRP5, MEGF8, NAT8B, UGDH

## regulation of cellular hyperosmotic salinity response
Genes: EFHD1, LETM1, MICU1, SLC25A23

## glycosyl compound metabolic process
The chemical reactions and pathways involving glycosyl compound. (Gene Ontology, GO_1901657)
Genes: NME4, NME5, NT5C1A, UPP2

## catecholamine secretion
The regulated release of catecholamines by a cell. The catecholamines are a group of physiologically important biogenic amines that possess a catechol (3,4-dihydroxyphenyl) nucleus and are derivatives of 3,4-dihydroxyphenylethylamine. (Gene Ontology, GO_0050432)
Genes: KPNA4, TGM2, VIP

## negative regulation of phosphatidylcholine metabolic process
Genes: APOC1

## cardiac left ventricle formation
The developmental process pertaining to the initial formation of a left cardiac ventricle from unspecified parts. (Gene Ontology, GO_0003218)
Genes: HAND1, TBX5

## neural crest cell fate specification
The process in which a cell becomes capable of differentiating autonomously into a neural crest cell in an environment that is neutral with respect to the developmental pathway; upon specification, the cell fate can be reversed. (Gene Ontology, GO_0014036)
Genes: GSC, SOX9

## ventricular cardiac muscle cell development
The process whose specific outcome is the progression of a ventricular cardiac muscle cell over time, from its formation to the mature state. Cardiac muscle cells are striated muscle cells that are responsible for heart contraction. The ventricle is the part of the heart that pumps blood out of the organ. (Gene Ontology, GO_0055015)
Genes: BMP10, HEY2, MEF2A, NKX2-5, NKX2-6, PROX1

## TRAF-mediated signal transduction
Genes: LRRC19

## methionine transport
The directed movement of methionine, 2-amino-4-(methylthio)butanoic acid, into, out of or within a cell, or between cells, by means of some agent such as a transporter or pore. (Gene Ontology, GO_0015821)
Genes: SLC3A2, SLC43A2, SLC7A5

## kidney smooth muscle tissue development
The process whose specific outcome is the progression of smooth muscle in the kidney over time, from its formation to the mature structure. (Gene Ontology, GO_0072194)
Genes: OXSR1, PKD2

## lung secretory cell differentiation
The process in which a relatively unspecialized cell acquires specialized features of a lung secretory cell. A lung secretory cell is a specialized epithelial cell of the lung that contains large secretory granules in its apical part. (Gene Ontology, GO_0061140)
Genes: NFIB

## cytidine catabolic process
The chemical reactions and pathways resulting in the breakdown of cytidine, cytosine riboside, a widely distributed nucleoside. (Gene Ontology, GO_0006216)
Genes: APOBEC3C, APOBEC3G, CDA, CDADC1

## maintenance of protein location in membrane
Any process in which a protein is maintained in a specific location in a membrane, and is prevented from moving elsewhere. (Gene Ontology, GO_0072658)
Genes: ANK3, CCDC88A

## pyrimidine nucleobase biosynthetic process
The chemical reactions and pathways resulting in the formation of pyrimidine nucleobases, 1,3-diazine, organic nitrogenous bases. (Gene Ontology, GO_0019856)
Genes: CAD, CTPS1, CTPS2, DHODH, UMPS

## aromatic compound biosynthetic process
The chemical reactions and pathways resulting in the formation of aromatic compounds, any substance containing an aromatic carbon ring. (Gene Ontology, GO_0019438)
Genes: ACMSD, GCH1, HDC, PNPO, PRG3, PSAT1

## polyprenol biosynthetic process
The chemical reactions and pathways resulting in the formation of polyprenols, prenols with more than 4 isoprenoid residues, which may be all-trans, or a mixture of cis and trans. (Gene Ontology, GO_0016094)
Genes: DHDDS, NUS1P3, SRD5A3

## terpene catabolic process
The chemical reactions and pathways resulting in the breakdown of terpenes, any of a large group of hydrocarbons made up of isoprene units. (Gene Ontology, GO_0046247)
Genes: BCO1, BCO2

## behavioral response to ethanol
Any process that results in a change in the behavior of an organism as a result of an ethanol stimulus. (Gene Ontology, GO_0048149)
Genes: CRHBP, DRD2, DRD4, OPRM1

## response to interleukin-12
Any process that results in a change in state or activity of a cell or an organism (in terms of movement, secretion, enzyme production, gene expression, etc.) as a result of an interleukin-12 stimulus. (Gene Ontology, GO_0070671)
Genes: CD47, JAK2, SIRPA

## gamma-aminobutyric acid catabolic process
The chemical reactions and pathways resulting in the breakdown of gamma-aminobutyric acid (GABA, 4-aminobutyrate), an amino acid which acts as a neurotransmitter in some organisms. (Gene Ontology, GO_0009450)
Genes: ABAT, ALDH5A1


Collection: GO Biological Process Annotations 2023
